Gene set: PMC6173473 F3
Species: Homo sapiens
Database: Enrichr library PFOCR Pathways 2023
Study: PMC6173473
Set type: genes read from a pathway figure of a published paper
Resource: https://pfocr.wikipathways.org/

Genes (10):
ADRB2 CXCL1 CXCL2 EPO LEP LEPR LGR4 MSC PPARG SFRP2
